# Brittle Hair

Organism: Homo sapiens
Source: Harmonizome dataset DisGeNET Gene-Disease Associations
Set type: disease
Association: gene-disease associations curated from genetic association studies
Measurement: genetic association by data aggregation from genome-wide association and other genetic association studies

Fragile, easily breakable hair, i.e., with reduced tensile strength. (Human Phenotype Ontology, HP_0002299)

Genes (45):
RNF113A, ST14, KRT83, DSG4, KRT81, EDA, RECQL4, KRT86, SPINK5, SLC25A24, ERCC3, TARS1, KRT25, SEC23A, RPS23, PORCN, MPLKIP, BRAF, OFD1, CARS1, SKIC2, NECTIN1, MAP2K1, KRAS, GJA1,
KRT85, BCS1L, ATP6V0A2, GTF2H5, LPAR6, PQBP1, CDSN, CDH3, SKIC3, NR1H2, ERCC2, ASL, GTF2E2, MAP2K2, LIPH, KRT71, GJB6, CBS, ZMPSTE24, KRT74

Link: https://www.disgenet.org/browser/0/1/0/C0263490
